Organism: Mus musculus
Source: Alliance of Genome Resources disease annotations
Evidence codes: IEA electronic annotation

Associated genes (59):
- Abca4 (ATP-binding cassette, sub-family A member 4): implicated via orthology, IEA based on ABCA4 (Hsa)
- Adipor1 (adiponectin receptor 1): implicated via orthology, IEA based on ADIPOR1 (Hsa)
- Apoe (apolipoprotein E): implicated via orthology, IEA based on APOE (Hsa)
- Bad (BCL2-associated agonist of cell death): marker via orthology, IEA based on BAD (Hsa)
- Bax (BCL2-associated X protein): marker via orthology, IEA based on BAX (Hsa)
- Best1 (bestrophin 1): implicated via orthology, IEA based on BEST1 (Hsa)
- Bmp4 (bone morphogenetic protein 4): marker via orthology, IEA based on BMP4 (Hsa)
- C2 (complement C2): implicated via orthology, IEA based on C2 (Hsa)
- C3 (complement component 3): implicated via orthology, IEA based on C3 (Hsa)
- Cacng3 (calcium channel, voltage-dependent, gamma subunit 3): implicated via orthology, IEA based on CACNG3 (Hsa)
- Ccl12 (C-C motif chemokine ligand 12): marker via orthology, IEA based on CCL2 (Hsa)
- Ccl2 (C-C motif chemokine ligand 2): marker via orthology, IEA based on CCL2 (Hsa)
- Ccr2 (C-C motif chemokine receptor 2): marker via orthology, IEA based on CCR2 (Hsa)
- Cd36 (CD36 molecule): implicated via orthology, IEA based on Cd36 (Rno)
- Cdkn1a (cyclin dependent kinase inhibitor 1A): marker via orthology, IEA based on CDKN1A (Hsa)
- Cdkn1b (cyclin dependent kinase inhibitor 1B): marker via orthology, IEA based on CDKN1B (Hsa)
- Cfb (complement factor B): implicated via orthology, IEA based on CFB (Hsa)
- Cfh (complement component factor h): implicated via orthology, IEA based on CFH (Hsa)
- Cfhr4 (complement factor H-related 4): implicated via orthology, IEA based on CFH (Hsa)
- Cfi (complement component factor i): implicated via orthology, IEA based on CFI (Hsa)
- Crp (C-reactive protein, pentraxin-related): implicated via orthology, IEA based on CRP (Hsa) | marker via orthology, IEA based on CRP (Hsa)
- Cryab (crystallin, alpha B): marker via orthology, IEA based on Cryab (Rno)
- Cx3cr1 (C-X3-C motif chemokine receptor 1): implicated via orthology, IEA based on CX3CR1 (Hsa)
- Efemp1 (epidermal growth factor-containing fibulin-like extracellular matrix protein 1): marker via orthology, IEA based on EFEMP1 (Hsa)
- Eln (elastin): marker via orthology, IEA based on ELN (Hsa)
- Ercc2 (excision repair cross-complementing rodent repair deficiency, complementation group 2): implicated via orthology, IEA based on ERCC2 (Hsa)
- Ercc6 (excision repair cross-complementing rodent repair deficiency, complementation group 6): marker via orthology, IEA based on ERCC6 (Hsa)
- Esr1 (estrogen receptor 1 (alpha)): implicated via orthology, IEA based on ESR1 (Hsa)
- Fas (Fas cell surface death receptor): marker via orthology, IEA based on FAS (Hsa)
- Fbn2 (fibrillin 2): implicated via orthology, IEA based on FBN2 (Hsa)
- Gsr (glutathione reductase): implicated via orthology, IEA based on GSR (Hsa)
- Gstm1 (glutathione S-transferase, mu 1): marker via orthology, IEA based on GSTM1 (Hsa) | implicated via orthology, IEA based on GSTM1 (Hsa)
- Gstm2 (glutathione S-transferase, mu 2): implicated via orthology, IEA based on GSTM1 (Hsa) | marker via orthology, IEA based on GSTM1 (Hsa)
- Gstm3 (glutathione S-transferase, mu 3): marker via orthology, IEA based on GSTM1 (Hsa) | implicated via orthology, IEA based on GSTM1 (Hsa)
- Gstm5 (glutathione S-transferase, mu 5): marker via orthology, IEA based on GSTM3 (Hsa)
- Gstm6 (glutathione S-transferase, mu 6): implicated via orthology, IEA based on GSTM1 (Hsa) | marker via orthology, IEA based on GSTM1 (Hsa)
- Hspa8 (heat shock protein family A (Hsp70) member 8): marker via orthology, IEA based on HSPA8 (Hsa)
- Htra1 (HtrA serine peptidase 1): implicated via orthology, IEA based on HTRA1 (Hsa)
- Il17a (interleukin 17A): marker via orthology, IEA based on IL17A (Hsa) | implicated via orthology, IEA based on IL17A (Hsa)
- Kdr (kinase insert domain protein receptor): implicated via orthology, IEA based on KDR (Hsa)
- Mir23a (microRNA 23a): marker via orthology, IEA based on MIR23A (Hsa)
- Mmp2 (matrix metallopeptidase 2): implicated via orthology, IEA based on MMP2 (Hsa)
- Mmp9 (matrix metallopeptidase 9): marker via orthology, IEA based on MMP9 (Hsa)
- mt-Nd4 (NADH dehydrogenase 4, mitochondrial): implicated via orthology, IEA based on MT-ND4 (Hsa)
- Nfe2l2 (nuclear factor, erythroid derived 2, like 2): implicated via orthology, IEA based on NFE2L2 (Hsa)
- Nqo1 (NAD(P)H dehydrogenase, quinone 1): implicated via orthology, IEA based on NQO1 (Hsa)
- Pon1 (paraoxonase 1): implicated via orthology, IEA based on PON1 (Hsa)
- Ppargc1a (peroxisome proliferative activated receptor, gamma, coactivator 1 alpha): implicated via orthology, IEA based on PPARGC1A (Hsa)
- Prom1 (prominin 1): implicated via orthology, IEA based on PROM1 (Hsa)
- Prph2 (peripherin 2): implicated via orthology, IEA based on PRPH2 (Hsa)
- Samd7 (sterile alpha motif domain containing 7): implicated via orthology, IEA based on SAMD7 (Hsa)
- Serpine1 (serine (or cysteine) peptidase inhibitor, clade E, member 1): marker via orthology, IEA based on SERPINE1 (Hsa)
- Serpinf1 (serine (or cysteine) peptidase inhibitor, clade F, member 1): marker via orthology, IEA based on SERPINF1 (Hsa), Serpinf1 (Rno)
- Serping1 (serine (or cysteine) peptidase inhibitor, clade G, member 1): implicated via orthology, IEA based on SERPING1 (Hsa)
- Sirt1 (sirtuin 1): marker via orthology, IEA based on SIRT1 (Hsa)
- Sod1 (superoxide dismutase 1, soluble): marker via orthology, IEA based on SOD1 (Hsa)
- Srsf10 (serine and arginine-rich splicing factor 10): marker via orthology, IEA based on SRSF10 (Hsa)
- Tlr4 (toll-like receptor 4): implicated via orthology, IEA based on TLR4 (Hsa)
- Tra2b (transformer 2 beta): marker via orthology, IEA based on TRA2B (Hsa)

Further genes annotated to more specific terms (50):
Fgf2 Loxl1 Clu Impg1 Anxa5 Epo Tlr2 Igf1r Mir210 Cfhr1 Apoh Apob Rdh8 Hmcn1 Cdh3 Nos3 Mthfr Clec3b Cfhr2 Rp1l1 Hif1a Tlr3 Mapkapk3 Gstp1 Gstp2
Rpgr Gstt1 Elovl4 Fbln5 Cd46 Chst5 Cryba1 C9 Timp2 Vldlr Pdgfb Timp1 Gstp3 Cst3 Vegfa Il6 Timp3 Flt1 Igfbp2 Pdgfrb Igf1 Sod2 Ctnna1 Prdm13 Impg2

Disease: macular degeneration
A retinal degeneration characterized by gradual deterioration of light-sensing cells in the tissues at the back of the eye and has symptom vision loss.
Identifier: DOID:4448
Synonyms: macular degeneration of retina; macular degenerations; macular dystrophies; macular dystrophy; MACULAR DYSTROPHY WITH OR WITHOUT CONE DYSFUNCTION; MACULAR DYSTROPHY WITH OR WITHOUT EXTRAOCULAR FEATURES
Parent terms: is a retinal degeneration; is a Diseases of the Aged
Child terms with annotated genes: occult macular dystrophy (1); vitelliform macular dystrophy (5); bestrophinopathy (1); patterned macular dystrophy (4); retinitis pigmentosa 91 (2); retinal macular dystrophy (4); Sorsby's fundus dystrophy (1); congenital hypotrichosis with juvenile macular dystrophy (1); ectodermal dysplasia, ectrodactyly, and macular dystrophy syndrome (1); Kuhnt-Junius degeneration (34); degeneration of macula and posterior pole (59); macular retinal edema (14); X-Linked Macular Dystrophy (1)
